# UCAAGAU

Organism: Homo sapiens
Source: miEAA, miRBase Seed family mature

microRNAs (1):
hsa-miR-520e-5p
